# CiA

Organism: Danio rerio
Source: Alliance of Genome Resources curated wild-type expression
Aspect: zebrafish anatomy

Interneurons of the spinal cord that arise from the V1 proliferation domain.  The CiA neurons inhibit motoneurons, other ventral interneurons and also inhibit dorsal sensory neurons involved in sensory gating.  CiA have ipsilateral axonal projections in both motor and sensory regions of spinal cord.

Genes expressed here (5):
- lhx1a (LIM homeobox 1a): (Pharyngula:Prim-5, RNA in situ) PMID:19097188
- hmx2 (H6 family homeobox 2): (Pharyngula:Prim-5, RNA in situ) PMID:33077489
- lhx5 (LIM homeobox 5): (Pharyngula:Prim-5, RNA in situ) PMID:19097188
- en1b (engrailed homeobox 1b): (Pharyngula:Prim-5, RNA in situ) PMID:33077489; (Pharyngula:Prim-5, RNA in situ) PMID:30813944; 2 more
- hmx3a (H6 family homeobox 3a): (Pharyngula:Prim-5, RNA in situ) PMID:33077489

Identifier: ZFA:0005247
Synonyms: circumferential ascending interneuron
Parent terms: is a spinal cord interneuron
